Organism: Homo sapiens
Source: Enrichr library PFOCR Pathways 2023
Set type: genes read from a pathway figure of a published paper
Resource: https://pfocr.wikipathways.org/

Genes (10):
- ACLY (ATP citrate lyase)
- SLC38A2 (solute carrier family 38 member 2)
- FOXO1 (forkhead box O1)
- PGD (phosphogluconate dehydrogenase)
- FAS (Fas cell surface death receptor)
- GLS (glutaminase)
- LDHA (lactate dehydrogenase A)
- G6PD (glucose-6-phosphate dehydrogenase)
- PDK1 (pyruvate dehydrogenase kinase 1)
- G6PDX

Set: PMC6232796 F3
Study: PMC6232796
